coloboma of optic nerve
Homo sapiens, Rat Genome Database disease ontology annotations

Identifier: DOID:11975
Synonyms: COLOBOMA OF OPTIC DISC; Congenital coloboma of the optic nerve; Morning glory syndrome; Optic nerve coloboma
Parent terms: is a coloboma; is a visual pathway disease
Evidence codes: EXP inferred from experiment; IAGP association of genotype and phenotype

Genes annotated directly (2):
- CHD7 (chromodomain helicase DNA binding protein 7): IAGP from ClinVar PMID:25741868
- PAX6 (paired box 6): EXP from CTD; IAGP from ClinVar; IAGP from OMIM; 3 more
